liver transplant
Homo sapiens, Harmonizome dataset GAD Gene-Disease Associations

disease cluster belonging to disease group other (Genetic Association Database)

Set type: disease
Association: gene-disease associations curated from genetic association studies
Measurement: genetic association by data aggregation from genome-wide association and other genetic association studies

Genes (19):
HLA-B HLA-DRB1 IL6 HLA-C CCR5 CYP3A4 CCL2 VDR ABCB1 CCL5 HLA-A CD86 HLA-DQB1 IL10 ITPA MTHFR TPMT CTLA4 CD109
